Set: MP_ABNORMAL_TYPE_I_SPIRAL_LIGAMENT_FIBROCYTES
Species: Mus musculus
Database: MSigDB 2026.2.Mm, Mammalian Phenotype Ontology
Description: any structural anomaly of type I spiral ligament fibrocytes which occupy the region beneath the stria vascularis
Exact source: MP:0004293

Members (6):
Atp6v1b1, Slc12a6, Ndp, Slc26a4, Slc4a7, Pou3f4
